P4HA2 (Homo sapiens): relations recorded in MSigDB transcription factor motif sets

P4HA2 has its expression controlled by MEIS1; PAX2.